# ZNF434

Organism: Homo sapiens
Source: Enrichr library BioPlex 2017
Set type: proteins that physically interact with the named protein or belong to its complex
Resource: http://bioplex.hms.harvard.edu/

Genes (27):
PGBD1, ZSCAN20, ZNF24, ZKSCAN1, ZKSCAN3, ZSCAN18, ZSCAN16, HSPA8, ZSCAN23, ZNF197, ZNF446, ZNF232, ZNF397, SCAND3, CTH, ZSCAN22, SCAND1, ZNF394, ZKSCAN8, ZNF444, UBR3, ZSCAN21, TES, ZSCAN30, ZKSCAN4,
ZNF213, ZNF174
